Organism: Caenorhabditis elegans
Source: Gene Ontology annotations
Aspect: biological process
Evidence codes: IBA biological aspect of ancestor; IEA electronic annotation; IMP mutant phenotype; NAS non-traceable author statement

Genes annotated directly (8):
- elt-1 (GATA-type domain-containing protein;Transcription factor elt-1): involved in, IEA
- elt-2 (Transcription factor elt-2): involved in, IEA
- mes-2 (Histone-lysine N-methyltransferase mes-2): involved in, IMP PMID:17574230
- nfya-1 (Nuclear transcription factor Y subunit nfya-1): involved in, IMP PMID:17574230; NAS PMID:17574230
- nfya-2 (Nuclear transcription factor Y subunit nfya-2): involved in, IMP PMID:17574230; NAS PMID:17574230
- nfyb-1 (Nuclear transcription factor Y subunit nfyb-1): involved in, IMP PMID:17574230; NAS PMID:17574230
- nfyc-1 (Nuclear transcription factor Y subunit nfyc-1): involved in, IMP PMID:17574230; NAS PMID:17574230
- src-1 (Tyrosine protein-kinase src-1): involved in, IEA

Genes annotated directly: involved in, IBA (10):
atrn-1 epi-1 lam-1 lam-2 lam-3 nhr-25 nhr-258 nhr-3 nhr-38 unc-6

Complexes and other annotated entities (2):
- CCAAT-binding factor complex, nfya-1 variant: involved in, NAS PMID:17574230
- CCAAT-binding factor complex, nfya-2 variant: involved in, NAS PMID:17574230

Further genes annotated to more specific terms (124):
- dgn-1 (Dystroglycan 1)
- ceh-16 (Homeobox protein engrailed-like ceh-16)
- end-1 (GATA-type domain-containing protein)
- sqv-1 (UDP-glucuronate decarboxylase)
- unc-62 (Homeobox protein unc-62)
- cdh-1 (Cadherin domain-containing protein)
- arx-4 (putative actin-related protein 2/3 complex subunit 2)
- vab-23 (C4H2-type domain-containing protein)
- ref-1 (Regulator of fusion ref-1)
- arx-6 (putative actin-related protein 2/3 complex subunit 4)
- gpn-1 (GlyPicaN)
- exc-9 (Cysteine-rich protein 1)
- hlh-8 (Twist-related protein)
- plx-1 (Sema domain-containing protein)
- kal-1 (WAP-type 'four-disulfide core)
- magu-2 (MAGUK p55 subfamily member 5)
- apr-1 (Adenomatous polyposis coli protein;Adenomatous polyposis coli protein-related protein 1)
- exc-1 (IRG-type G domain-containing protein)
- mig-5 (Segment polarity protein dishevelled homolog mig-5)
- ceh-51 (Homeobox protein ceh-51)
- ceh-18 (Homeobox protein ceh-18;POU domain protein)
- rsf-1 (Ras association domain-containing protein 1 homolog)
- lit-1 (Serine/threonine kinase NLK)
- mom-1 (Protein-serine O-palmitoleoyltransferase porcupine)
- arx-1 (Actin-related protein 3)
- sqv-7 (UDP-sugar transporter sqv-7)
- cdh-12 (Cadherin domain-containing protein)
- mig-14 (Protein wntless homolog)
- lin-48 (Transcription factor ovo-like homolog lin-48)
- arx-7 (Actin-related protein 2/3 complex subunit 5)
- sma-1 (Spectrin beta chain)
- drag-1 (Repulsive guidance molecule B homolog drag-1)
- ztf-6 (Zinc finger protein ztf-6)
- sdn-1 (Syndecan;putative syndecan)
- mom-4 (Mitogen-activated protein kinase kinase kinase mom-4)
- sqv-5 (Chondroitin sulfate synthase sqv-5;Hexosyltransferase)
- fozi-1 (Formin-homology and zinc finger domains protein 1)
- efn-4 (Ephrin-4)
- exc-4 (Chloride intracellular channel exc-4)
- let-363 (Target of rapamycin homolog)
- sqv-4 (UDP-glucose 6-dehydrogenase)
- wve-1 (WH2 domain-containing protein;Wiskott-Aldrich syndrome protein family member)
- tap-1 (TGF-beta-activated kinase 1 and MAP3K7-binding protein 1)
- lin-18 (Inactive tyrosine-protein kinase RYK)
- sem-4 (Spalt-like protein sem-4)
- gex-3 (Membrane-associated protein gex-3)
- exc-6 (Excretory canal abnormal protein 6)
- vha-16 (V-type proton ATPase subunit)
- lin-22 (Helix-loop-helix protein lin-22)
- bus-18 (Lysophosphatidylinositol acyltransferase 10)
- daf-16 (Forkhead box protein O)
- wsp-1 (CRIB domain-containing protein)
- wrm-1 (Armadillo repeat-containing protein wrm-1)
- sqv-6 (Xylosyltransferase sqv-6;protein xylosyltransferase)
- pxf-1 (Rap guanine nucleotide exchange factor;Rap guanine nucleotide exchange factor 2)
- mlt-10 (Molting protein mlt-10)
- med-2 (GATA-type domain-containing protein)
- ceh-34 (Homeobox protein ceh-34)
- arx-2 (Actin-related protein 2)
- vab-1 (Ephrin receptor 1)
- vang-1 (Vang-like protein)
- alr-1 (Homeobox ARX homolog alr-1)
- cdh-5 (Cadherin domain-containing protein)
- let-381 (Forkhead box protein F)
- egl-27 (Egg-laying defective protein 27;GATA-type domain-containing protein)
- tbx-35 (T-box transcription factor tbx-35)
- cdh-8 (Cadherin domain-containing protein)
- gck-3 (Germinal center kinase 3)
- hmr-1 (Cadherin-related hmr-1)
- C39F7.5 (BACK domain-containing protein)
- lin-59 (putative histone-lysine N-methyltransferase lin-59)
- mom-5 (Protein mom-5)
- elt-7 (Transcription factor elt-7)
- ccm-3 (Programmed cell death protein 10 homolog)
- toca-2 (Transducer of Cdc42-dependent actin assembly protein 2 homolog)
- dsh-1 (DiSHevelled related)
- cdc-42 (Cell division control protein 42 homolog)
- mlst-8 (Target of rapamycin complex subunit lst8)
- end-3 (GATA-type domain-containing protein)
- sqv-2 (Beta-1,3-galactosyltransferase sqv-2)
- pop-1 (Protein pop-1)
- erm-1 (Moesin/ezrin/radixin homolog 1)
- tsp-15 (Tetraspanin-15)
- toca-1 (Transducer of Cdc42-dependent actin assembly protein 1 homolog)
- xnp-1 (Transcriptional regulator ATRX homolog)
- mrck-1 (Serine/threonine-protein kinase mrck-1;non-specific serine/threonine protein kinase)
- bar-1 (Beta-catenin/armadillo-related protein 1)
- sqv-8 (Galactosylgalactosylxylosylprotein 3-beta-glucuronosyltransferase sqv-8)
- sdz-1 (Skn-1 dependent zygotic transcript 1 protein)
- pax-3 (Paired box protein 3 homolog)
- gck-1 (Germinal center kinase 1;non-specific serine/threonine protein kinase)
- lin-26 (Transcription factor lin-26)
- let-4 (Leucine-rich repeat-containing protein let-4)
- sem-2 (Transcription factor sem-2)
- sqv-3 (Xylosylprotein 4-beta-galactosyltransferase)
- exc-7 (RRM domain-containing protein)
- skn-1 (BZIP domain-containing protein;Protein skinhead-1)
- pal-1 (Homeobox protein pal-1)
- ceh-20 (Homeobox protein ceh-20)
- lin-41 (Protein lin-41)
- bus-1 (Acyltransferase)
- eya-1 (Protein phosphatase eya-1)
- rap-1 (Ras-related protein Rap-1)
- rig-6 (Contactin rig-6)
- paf-2 (Platelet-activating factor acetylhydrolase homolog 2)
- apx-1 (Anterior pharynx in excess protein 1;Delta-like protein;EGF-like domain-containing protein)
- arx-5 (putative actin-related protein 2/3 complex subunit 3)
- swsn-1 (SANT domain-containing protein;SWI/SNF complex subunit SMARCC2;SWIRM-assoc_1 domain-containing protein)
- sys-1 (Beta-catenin homolog sys-1)
- sgk-1 (Serine/threonine-protein kinase sgk-1)
- mab-20 (Semaphorin-2A)
- dgn-2 (Peptidase S72 domain-containing protein)
- let-653 (Protein let-653)
- mom-2 (Protein mom-2)
- eff-1 (Protein kinase domain-containing protein)
- cdh-3 (Cadherin-3)
- dsh-2 (DiSHevelled related)
- ptp-3 (Tyrosine-protein phosphatase Lar-like;protein-tyrosine-phosphatase)
- hnd-1 (Hand transcription factor 1)
- med-1 (GATA-type domain-containing protein)
- rap-2 (small monomeric GTPase)
- dss-1 (putative 26S proteasome complex subunit dss-1)
- cogc-1 (Conserved oligomeric Golgi complex subunit 1)
- sinh-1 (Stress-activated map kinase-interacting protein 1 homolog)

GO term: tissue development
The process whose specific outcome is the progression of a tissue over time, from its formation to the mature structure.
Identifier: GO:0009888
Synonyms: histogenesis
Parent terms: is a anatomical structure development
Child terms with annotated genes: ectoderm development (3); endoderm development (25); mesoderm development (23); epidermis development (26); tissue morphogenesis (74); epithelium development (74); mesenchyme development (1); muscle tissue development (1)
